Organism: Homo sapiens
Source: miEAA, NPInter mature

microRNAs (4):
hsa-miR-218-1-3p, hsa-miR-296-3p, hsa-miR-182-3p, hsa-miR-532-3p

microRNA set: LRRC45
